microRNA set: PTK7
Species: Homo sapiens
Database: miEAA, miRTarBase mature

microRNAs (32):
hsa-miR-124-3p, hsa-miR-1255a, hsa-miR-1255b-5p, hsa-miR-1265, hsa-miR-185-5p, hsa-miR-190a-3p, hsa-miR-193b-3p, hsa-miR-2110, hsa-miR-218-5p, hsa-miR-2392, hsa-miR-3141, hsa-miR-3154, hsa-miR-324-5p, hsa-miR-3915, hsa-miR-3928-3p, hsa-miR-4271, hsa-miR-4306, hsa-miR-4428, hsa-miR-4644, hsa-miR-4725-3p, hsa-miR-491-5p, hsa-miR-5689, hsa-miR-6083, hsa-miR-651-5p, hsa-miR-6756-5p,
hsa-miR-6766-5p, hsa-miR-6770-5p, hsa-miR-6780b-5p, hsa-miR-6863, hsa-miR-7-5p, hsa-miR-92a-2-5p, hsa-miR-92a-3p
